Organism: Homo sapiens
Source: Harmonizome
curated annotations of genes with molecular functions

oligopeptidase activity: PREP
  Catalysis of the hydrolysis of a peptide bond in an oligopeptide, i.e. a molecule containing a small number (2 to 20) of amino acid residues connected by peptide bonds. (Gene Ontology, GO_0070012)
amidinotransferase activity: GATM
  Catalysis of the reversible transfer of an amidino group to an acceptor. (Gene Ontology, GO_0015067)
annealing activity: BLM, DDX3X, FMR1, FXR1, RECQL, RECQL4
  A nucleic acid binding activity that brings together complementary sequences of nucleic acids so that they pair by hydrogen bonds to form a double-stranded polynucleotide. (Gene Ontology, GO_0097617)
opsonin receptor activity: C3AR1, C5AR1, C5AR2, CD14, CR1
  Combining with an opsonin and transmitting the signal from one side of the membrane to the other to initiate a change in cell activity. (Gene Ontology, GO_0001847)
3'-flap endonuclease activity: MUS81
  Catalysis of the cleavage of a 3' flap structure in DNA, but not other DNA structures; processes the 3' ends of Okazaki fragments in lagging strand DNA synthesis. (Gene Ontology, GO_0048257)
purine nucleobase binding: APRT, PNP, PYGL
  Interacting selectively and non-covalently with a purine nucleobase, an organic nitrogenous base with a purine skeleton. (Gene Ontology, GO_0002060)
tRNA (cytosine-5-)-methyltransferase activity: NSUN2, NSUN3, NSUN6, TRDMT1
  Catalysis of the reaction: S-adenosyl-L-methionine + tRNA = S-adenosyl-L-homocysteine + tRNA containing 5-methylcytosine. (Gene Ontology, GO_0016428)
prolactin receptor binding: GH1, PRL
  Interacting selectively and non-covalently with the prolactin receptor. (Gene Ontology, GO_0005148)
mannokinase activity: GCK, HK1
  Catalysis of the reaction: ATP + D-mannose = ADP + D-mannose 6-phosphate. (Gene Ontology, GO_0019158)
phlorizin hydrolase activity: LCT
beta-1 adrenergic receptor binding: DLG4, MAGI2, RAPGEF2
  Interacting selectively and non-covalently with a beta-1 adrenergic receptor. (Gene Ontology, GO_0031697)
citrate-L-glutamate ligase activity: RIMKLB
  Catalysis of the reaction: ATP + citrate + L-glutamate = ADP + phosphate + beta-citryl-L-glutamate. (Gene Ontology, GO_0072591)
chondroitin 6-sulfotransferase activity: CHST3, CHST7
  Catalysis of the reaction: 3'-phosphoadenosine 5'-phosphosulfate + chondroitin = adenosine 3',5'-bisphosphate + chondroitin 6'-sulfate. (Gene Ontology, GO_0008459)
1-acylglycerophosphocholine O-acyltransferase activity: LPCAT1, LPCAT2, LPCAT3, MBOAT2, PRDX6, TAFAZZIN
  Catalysis of the reaction: 1-acyl-sn-glycero-3-phosphocholine + acyl-CoA = phosphatidylcholine + CoA. (Gene Ontology, GO_0047184)
decanoate-CoA ligase activity: ACSM1, ACSM4
tRNA (cytosine-3-)-methyltransferase activity: METTL2B, METTL6, METTL8
interleukin-10 receptor activity: IL10RA, IL10RB
  Combining with interleukin-10 and transmitting the signal from one side of the membrane to the other to initiate a change in cell activity. (Gene Ontology, GO_0004920)
tRNA (adenine-N1-)-methyltransferase activity: TRMT10C, TRMT61B
  Catalysis of the reaction: S-adenosyl-L-methionine + tRNA = S-adenosyl-L-homocysteine + tRNA containing N1-methyladenine. (Gene Ontology, GO_0016429)
arginine-tRNA ligase activity: RARS1, RARS2
  Catalysis of the reaction: ATP + L-arginine + tRNA(Arg) = AMP + diphosphate + L-arginyl-tRNA(Arg). (Gene Ontology, GO_0004814)
3'-nucleotidase activity: BPNT2
  Catalysis of the reaction: a 3'-ribonucleotide + H2O = a ribonucleoside + phosphate. (Gene Ontology, GO_0008254)
ATP-dependent polydeoxyribonucleotide 5'-hydroxyl-kinase activity: HEXIM1, N4BP2, NOL9, PNKP
  Catalysis of the reaction: ATP + 5'-dephospho-DNA = ADP + 5'-phospho-DNA. (Gene Ontology, GO_0046404)
arachidonic acid 14,15-epoxygenase activity: CYP2J2, CYP4Z1
  Catalysis of an NADPH- and oxygen-dependent reaction that converts arachidonic acid to cis-14,15-epoxyeicosatrienoic acid. (Gene Ontology, GO_0008404)
adenine binding: APRT
  Interacting selectively and non-covalently with adenine, a purine base. (Gene Ontology, GO_0002055)
2'-deoxyadenosine deaminase activity: ADA
thrombopoietin receptor activity: MPL
ferredoxin-NAD(P) reductase activity: FDXR
cysteine desulfurase activity: NFS1
  Catalysis of the reaction: L-cysteine + [enzyme]-cysteine = L-alanine + [enzyme]-S-sulfanylcysteine. (Gene Ontology, GO_0031071)
pyridoxal kinase activity: PDXK
  Catalysis of the reaction: ATP + pyridoxal = ADP + pyridoxal 5'-phosphate. (Gene Ontology, GO_0008478)
phosphatidylcholine-sterol O-acyltransferase activity: LCAT
  Catalysis of the reaction: phosphatidylcholine + a sterol = a sterol ester + 1-acylglycerophosphocholine. (Gene Ontology, GO_0004607)
C5L2 anaphylatoxin chemotactic receptor binding: C3
  Interacting selectively and non-covalently with a C5L2 anaphylatoxin chemotactic receptor. (Gene Ontology, GO_0031715)

Collection: GO Molecular Function Annotations 2023
